Bacteremia
Homo sapiens, Enrichr library PheWeb 2019

Set type: genes mapped to variants associated with a trait
Resource: http://pheweb.sph.umich.edu/

Genes (32):
- DOCK5 (dedicator of cytokinesis 5)
- TYW1 (tRNA-yW synthesizing protein 1 homolog)
- SLC35E1 (solute carrier family 35 member E1)
- EPRS1 (glutamyl-prolyl-tRNA synthetase 1)
- CORIN (corin, serine peptidase)
- CNGA1 (cyclic nucleotide gated channel subunit alpha 1)
- GABRG1 (gamma-aminobutyric acid type A receptor subunit gamma1)
- AC112693.2
- SLCO1C1 (solute carrier organic anion transporter family member 1C1)
- HINT1 (histidine triad nucleotide binding protein 1)
- PALM2AKAP2 (PALM2 and AKAP2 fusion)
- IRX3 (iroquois homeobox 3)
- CCT5 (chaperonin containing TCP1 subunit 5)
- RUFY1 (RUN and FYVE domain containing 1)
- NRBF2 (nuclear receptor binding factor 2)
- PSD (pleckstrin and Sec7 domain containing)
- CTD-3222D19.2
- NPS (neuropeptide S)
- HEG1 (heart development protein with EGF like domains 1)
- ATPSCKMT (ATP synthase c subunit lysine N-methyltransferase)
- FMN2 (formin 2)
- CMBL (carboxymethylenebutenolidase homolog)
- LYRM7 (LYR motif containing 7)
- WWOX (WW domain containing oxidoreductase)
- RP11-389E17.1
- GABRB1 (gamma-aminobutyric acid type A receptor subunit beta1)
- GABRA4 (gamma-aminobutyric acid type A receptor subunit alpha4)
- CHST8 (carbohydrate sulfotransferase 8)
- ASB2 (ankyrin repeat and SOCS box containing 2)
- ZNF496 (zinc finger protein 496)
- HNRNPH1 (heterogeneous nuclear ribonucleoprotein H1)
- NIPAL1 (NIPA like domain containing 1)
